Gene list: decreased skeletal muscle fiber size
Species: Mus musculus (genes given as human orthologs)
Database: Harmonizome dataset MPO Gene-Phenotype Associations
Description: decrease in the size of the large multinucleated cells that make up the skeletal muscles (Mammalian Phenotype Ontology, MP_0009400)
Link: http://www.informatics.jax.org/searches/Phat.cgi?id=MP:0009400
Set type: phenotype
Association: gene-phenotype associations from phenotyping studies of knockout mice
Measurement: association by various assays depending on phenotype

Genes (63):
RPS6KB1, MYH4, SMN1, SCN8A, TRIM72, FZD4, PRKAB2, CHAT, PLEC, MYOZ2, SYPL2, LAMC1, AR, WASF1, FBN2, BUB1B, SOD2, PARL, CAPN3, MBNL2, DUSP1, BARX2, LMNA, EP300, TTN,
HSPD1, SKI, RER1, MTM1, ALS2, AGTPBP1, DES, NEB, IGHMBP2, TTPA, TCAP, COL13A1, CTH, ITGA7, MYOZ1, CEBPB, FOXN1, ACTA1, DOCK1, LDB3, SLC6A6, LTN1, DNM2, VEGFA, EPG5,
LEP, SLC18A3, PAX7, POMGNT1, DMPK, DST, PPP3CB, SELENON, RYR1, MBNL3, AFG3L2, TRIM32, MNX1
